positive regulation of lamellipodium organization (GO:1902745)
Drosophila melanogaster, FlyEnrichr library GO Biological Process 2018

Set type: genes annotated to a Gene Ontology biological process

Genes (9):
Abl, aPKC, Arp3, Cdc42, hep, HSPC300, par-6, psidin, SCAR
